# RS-100329

Organism: Homo sapiens
Source: Probes & Drugs

Targets (7):
- ADRA1A (adrenoceptor alpha 1A): antagonist; biochemical pActivity 9.6; cellular pActivity 9.6
- ADRA1B (adrenoceptor alpha 1B): cellular pActivity 7.5
- ADRA1D (adrenoceptor alpha 1D): antagonist; biochemical pActivity 7.75; cellular pActivity 7.9
- CYP2C19 (cytochrome P450 family 2 subfamily C member 19): biochemical pActivity 4.5
- CYP2C9 (cytochrome P450 family 2 subfamily C member 9): biochemical pActivity 4.5
- CYP3A4 (cytochrome P450 family 3 subfamily A member 4): biochemical pActivity 4.8
- LEF: biochemical pActivity 4.9
